Set: Dystonia
Species: Homo sapiens
Database: Harmonizome dataset DISEASES Text-mining Gene-Disease Association Evidence Scores 2025
Set type: disease
Association: gene-disease associations from automated text-mining of biomedical literature
Measurement: association by text-mining

Genes (1404):
TOR1A, THAP1, SGCE, ATP1A3, GNAL, PANK2, ANO3, GCH1, TAF1, PLA2G6, PRRT2, SLC6A3, KMT2B, PRKN, PRKRA, TOR1AIP2, SPR, TUBB4A, TIMM8A, CIZ1, HTT, TH, CACNA1A, SNCA, WDR45,
VIM, PNKD, CP, C19orf12, ATP13A2, DRD2, SLC18A2, DDC, GCDH, ADCY5, VPS16, VPS13A, PINK1, ATP7B, LRRK2, PANK1, CDIP1, KCTD17, NPC1, PARK7, TOR1B, MAOB, GNAO1, NPC2, FA2H,
SLC19A3, HPCA, SCN8A, TOR1AIP1, ATXN3, DNAH8, LGI1, SLC2A1, DCAF17, QDPR, TBP, SLC39A14, TAC1, ATXN7, FBXO7, SLC30A10, SNAP25, COASY, HTR2A, MAPT, POLG, COMT, DNAJC12, SPG7, ATP1A2,
VPS35, SERAC1, BDNF, PVALB, SYNJ1, MECR, TOR2A, SPG11, SLC20A2, IGLON5, TARDBP, CNTNAP2, HTR1A, PPP1R1B, COQ8A, DST, FTL, VPS13C, AFG3L2, DNAJC6, TIMM13, SURF1, HIBCH, CACNA1B, ATXN2,
STXBP1, SUCLA2, SCN1A, PDE10A, SCN2A, APTX, C9orf72, MECP2, SLC16A2, CKM, CKMT1B, CKMT2, CKB, MAOA, MYORG, TOR3A, PPP2R2B, ATXN10, PANK3, SLC39A8, DRD1, ECHS1, PRKCG, RNASEH2B, FGF14,
AMPH, FUS, TMEM151A, PNMA2, FOXG1, ATCAY, SPTBN2, KCNMA1, CALB1, ADAR, VPS13D, SETX, POLR3A, ATXN1, HPRT1, KCNA1, LRTOMT, KCNQ2, CYP2D6, SLC6A5, PAH, KCNC3, FXN, COL6A3, CDKL5,
BIN1, ARX, GAD2, APP, SPAST, SLC6A8, CHAT, IRF2BPL, PDYN, ATN1, ARSG, RNASEH2C, DRD3, SUCLG1, DPYSL5, ALB, SLC6A4, GFAP, BCAP31, DPP6, TBC1D24, SV2A, PCBD1, ITPR1, RNASEH2A,
TIMM10, DPP10, ADORA2A, PANK4, PRNP, PIGA, COQ2, ATXN3L, HTR2C, GRIN2B, PTS, GNB1, COX20, FMR1, ANO10, JPH3, TIMM9, SLC18A3, KCNT1, TTPA, GRIN2A, TWNK, VAC14, ACHE, TPK1,
KCNA3, GDNF, DNAJC13, VAMP2, NDUFAF6, PRL, ACTB, SLC17A6, SMAD9, HTRA2, GRN, NALCN, NKX2-1, NDUFAF5, CHMP2B, THAP3, OPA3, PSEN1, ZNF142, SAMHD1, GRM5, SLC17A7, OR4X2, RBFOX3, RAB39B,
NOP56, SYT1, FOS, VCP, APOE, COQ4, GTPBP2, CHRNA4, GAD1, NUS1, ATM, NDUFV1, OR4B1, DCTN1, PDHA1, POLR3B, SLC1A3, SLC6A1, DLG4, SCNM1, GRM1, PLP1, SOD1, RARS2, GRIN1,
CHCHD2, NGF, NEFL, PNKP, ALDH5A1, KIF1A, THAP11, AOPEP, TRIM8, THAP5, SLC11A2, DAB1, SLC1A2, GAPDH, TSEN54, SHQ1, REEP1, VPS11, IL1B, TRPV1, DRD5, INS, COQ9, CACNB4, KCND3,
BCHE, GRIA1, GIGYF2, L2HGDH, SYT2, CS, PDHX, MOG, IL6, NR4A2, TMTC1, SYNE1, EMD, SYN1, SUN1, TRIM32, REEP4, CYCS, PIK3C2A, PTRHD1, DNAJC19, TMEM230, SACS, ANO5, GRIA2,
NPY, KCTD7, KCNA2, CREB1, GALC, SMPD1, CYP2U1, PDSS2, NDUFS4, ARSA, SQSTM1, CALM3, RELN, FIG4, TTBK2, ALS2, CACNA1E, POMC, CALML6, CALML4, DNM1L, CALML3, CALML5, VAMP1, TMEM240,
THAP2, PLEKHG2, KIF1C, THAP9, BTD, TUBA1A, PXDN, SCO1, ZFYVE26, NDUFS7, UCHL1, PXDNL, TMEM11, TIMM8B, GRID2, TNF, MPV17, TACO1, SLC6A2, NRXN1, THAP10, THAP12, AFP, TFRC, SV2C,
PCDH19, GAMT, PDSS1, CALB2, NOTCH2NLC, UGCG, MTOR, KCNQ3, NDUFA9, MFN2, CD59, GLB1, DBH, PC, DGUOK, SYT11, TOR4A, PSEN2, MAF, LSM11, TSPOAP1, CACNA1G, LINGO1, AARS2, MOBP,
GABRA1, AIF1, SGCZ, DYTN, PDGFB, CASP3, SLC9A6, PPARGC1A, PAX6, FOXRED1, MACF1, VPS18, TOMM20, NOTCH2NLA, CD55, CANX, COQ6, HSPA4, CHRNB2, RHOBTB2, VPS13B, LGALS4, GPR88, NES, AKT1,
SST, GPHN, SLC32A1, SOX1, VDAC1, DHDDS, PNPLA6, IFIH1, MCEE, WIPI1, DARS2, EIF2AK2, ATP7A, TTC19, SCN1B, KLHL14, COX10, STX1B, SYNE3, CLN6, EIF4G1, HCFC1, SNAPIN, GABRG2, HCRT,
SNX14, AP4M1, PNPO, SUCLG2, SUN2, SUOX, ETHE1, TUBB3, PENK, MBP, VPS33A, AP5Z1, KCNJ10, SCO2, NDUFS3, TMEM70, PLEC, CYP3A4, SIGMAR1, NTRK2, NDUFS8, PDE2A, CYP1A2, PRKACB, PRKACG,
CACNA1D, NDUFS2, KLC1, CLCN1, ACO2, GALT, AGMO, GABRB3, PRKACA, SCP2, POLG2, SCN3A, YWHAQ, COQ7, MAP2, TIMM10B, KCNN2, KCNJ6, STUB1, DNER, SPG21, SYT12, HS1BP3, KIF5A, SLC30A9,
NDUFB8, NDUFA10, ETFDH, POLR3K, XPR1, ATOX1, NDUFV2, NDUFS1, CAMK2A, SCN4A, PPIG, TP53, DEPDC5, EMX1, GBA2, VAPB, SPTAN1, TIMM23, NDUFAF4, SLC9A7, SYP, GPT, DNAJB1, YY1, RIC8B,
DNM1, RAB29, SMN1, MYH14, STON2, MOCS1, CLPB, DMD, OPRM1, GRIN2D, ATP2B2, RRM2B, SLC25A12, IGF1, CYP27A1, NDUFA12, CLN8, ACAD9, HTR2B, TSPAN16, SNCAIP, VPS39, SHANK3, MOCS2, ENTPD2,
ADAM22, SMN2, SDHAF1, COQ8B, EARS2, CACNA1H, ATP4A, PLEKHG4, ATP12A, TANGO2, SLC18A1, SLC19A2, CLN3, CDK5, MAP1B, REEP2, EIF2S1, NEFH, ATL1, COA7, SDHA, PPT1, CRP, PMM2, VPS8,
WDR45B, MMADHC, TECPR2, SAMD12, CNR1, HTR1B, UBQLN2, THAP8, AP4S1, DRD4, SGCA, TOMM40, CHRNA2, HSD17B10, TFAM, SYN2, FBXL4, TSEN34, TGM6, GLUL, GSX2, BACE1, KLHL11, SLC25A19, LAMP1,
ZNF746, UBE3A, SGCD, RYR1, GJC2, TGFB1, FITM2, BCS1L, ADA, TRPA1, TIMM17A, SYN3, ATP13A1, OPTN, PARL, COQ5, NRXN2, DLX5, SOD2, JUN, DNAJC5, UNC80, NHLRC1, STX1A, CTSD,
TPO, IBA57, RIC3, NUBPL, KCTD2, CACNA1C, PNPT1, CYP1B1, BNIP2, MYOC, PTH, TSEN2, CTNS, OPN4, COX15, MT1E, BCL11B, PCDH12, ACO1, NDUFAF2, TUBB2B, LHX6, DLAT, SCN9A, SLC30A2,
PCDH10, CLCN2, KCNC1, LMNA, KCNMB4, MMAA, MTFMT, ANO2, SLC30A1, NIPA1, GATM, MRPS34, ALDH7A1, CFTR, ZFP1, CD4, GCHFR, TAF7L, LMX1A, PNPLA8, PDGFRB, XK, MCOLN1, GABBR2, CBS,
DYNC1H1, FGA, POTEF, HSPA8, IFNG, MYC, MMUT, TPH2, TFEB, TOMM70, TIMM50, LRRC7, SLC12A5, RAB5A, CHM, CNTNAP1, ZIC4, SNAP23, IFNA1, CACNA1S, TAF4, CAV2, ANO6, ACE, TBL1X,
RASD2, NDUFAF1, MCAT, AP4E1, MICU1, COX17, TUBB2A, NRTN, GLRB, SV2B, KNG1, SLC40A1, GRIA3, GABARAP, SLC17A8, ENO2, SOX2, UQCRC2, HSP90AA1, SLC17A5, REPS1, WIPI2, H3-3B, SLCO1C1, OLIG2,
H3-4, H3C13, MFSD8, TMEM175, LMNB1, COX18, H3-5, IL1A, IL10, HSP90AB1, SCN11A, TPP1, MTHFR, SYNGAP1, H3C12, ARG2, MB, ZNF181, UQCRFS1, VPS4A, AP4B1, ARRB2, PEX16, GPX6, GSK3B,
RIT2, IMPDH2, AARS1, GPX2, GPX7, ACSF3, CAV3, CHRM1, CTNNB1, GPX5, ADAM23, GPX8, GPX3, FOSB, SETD1B, ATPAF2, TMEM126A, BECN1, SYNE2, PPARG, DYSF, NDUFAF8, OXT, KMT2A, THAP7,
P2RX3, ATAD3C, PQBP1, CHIT1, SNAP29, BCL2, WARS2, MCU, DHFR, MFN1, PEPD, PPCS, PURA, NOS1, RCVRN, SEPTIN5, SPTBN4, GABRB2, TIMM21, PMPCA, CCDC62, TBK1, GLRA1, RANBP2, SEC24B,
COL4A1, PET100, PRKD1, TENM4, PCCB, HTR1D, FRRS1L, ANK2, PIK3CA, PIK3CG, SORL1, CHRM4, LAMP2, FARS2, TIMM22, SLC39A13, NEUROG2, HTR7, RGS9, TRAK1, SLC25A42, ANKRD61, SLC25A22, IQSEC2, ANK1,
HAPLN1, COX11, LYRM7, GP2, CLN5, MAPK3, TOE1, GDAP1, SGCG, CHCHD4, OTC, SLC30A3, GRIK2, SHH, COXFA4, SLC25A4, TUBA4A, ERCC8, LRP10, TAF2, DISC1, ATP1A4, PIK3CD, NDUFAB1, PIK3CB,
EN1, NDUFA1, ACTG1, GFER, BSCL2, WASHC5, IMMT, PMPCB, LINGO4, LOX, EGF, MMAB, GFM2, RNF216, ARHGEF9, ASS1, PI4K2A, GRIK5, PITX3, CPLX1, KCNC2, COX4I1, NDUFA2, TXNDC9, MED27,
PTF1A, REST, RBFOX1, OGA, VPS26A, NDUFS6, TAF13, ABCB7, COX6B1, NFKB1, SLC30A4, RAB12, BAX, COL6A2, VIP, NTF3, LIPT2, FOXP2, RHO, INA, LRPPRC, TGFBRAP1, UNC13A, NTRK1, PGK1,
TPH1, KCNS2, CD8A, ELOVL4, LTBP2, AGK, DNAJC30, RD3, ZFPM1, MOCS3, KCND2, KLC2, FIS1, HAP1, SLC1A1, KCTD5, TUBB, TRAPPC11, ACMSD, ZNF302, DDHD1, ACADVL, ATG7, ASPA, PCDHGB1,
SLC30A5, PRDX3, GRM2, SDHB, S100B, VRK1, HRH1, CYP2C19, ATG2A, DAG1, ATAD3A, GAP43, MLF2, COA3, RYR2, TMEM106B, RGS4, ANO8, ATP5F1A, CHCHD10, NDUFA11, AGTPBP1, SHANK2, SLC6A11, FTH1,
TXN, GRIN3A, NARS2, F2, P4HB, SIRT1, NUP62, ERCC1, SRC, GLA, BCKDHB, IMPDH1, PTEN, COA6, RGPD2, ADI1, ANK3, SLC1A6, BOLA3, MTR, KCTD16, B4GALNT1, PTGS2, TMEM63A, EPG5,
FGF2, FKTN, ZDHHC17, COL6A1, CACNA1I, TRAPPC6B, FGF8, SLC13A5, LIAS, PEG10, ATP2A1, AVP, ULK1, NEUROD1, RTN4, TREM2, ATP2C1, AGRN, TOMM22, MAG, CSTB, ATP2B4, SLC52A2, HMOX1, TRPC3,
BRAT1, ASCL1, UBA5, COX14, SH3GL2, FUCA1, UQCRC1, HSPA5, ATP5F1B, DSC3, TAF6, LNPK, EXOSC3, TYMP, CD68, ADSL, CAMK4, GFM1, GSR, SLC39A12, NFU1, TPPP, TUBA8, RBM8A, NFE2L2,
SLC25A13, KARS1, DCX, RAD51, TMEM126B, CHD8, CXCL8, GOSR2, KCNMB3, SLC30A7, CAV1, EIF2B5, TACR1, ATP5MC3, DLG3, MMP9, EIF2B1, ATP8A2, VPS41, CNP, DHFR2, TG, ARG1, SLC52A3, OTX2,
SFTPC, KCNB1, THAP6, PDHB, ETFA, MUSK, DLD, LHB, GRIK1, STX6, TIMM29, CCL2, HOMER1, LIPT1, MARS2, MRPS16, CPT2, TTN, YME1L1, STH, SCN5A, UQCC3, SLC30A6, NPAS1, SYNGR3,
ANKK1, SUN3, GRIN2C, ZNF629, NOVA2, AGFG1, MFF, TYR, FXR2, ADAM28, ZNF44, CNTF, RAB40AL, COX4I2, PPCDC, BEAN1, CDKN1A, GPT2, LMBRD1, ABCC8, GPNMB, SLC9A5, DENND11, HFE, IFNB1,
HDAC9, HEPACAM2, ALG1, TRPV4, OTOF, FAAH, KCTD13, AMPD2, GRM3, EIF2AK3, ATG5, NDUFB11, NDUFAF3, NEXMIF, SLC25A46, DNM2, KCTD12, VAPA, RAPSN, TSPO, SP100, CA4, NAA15, HMGCR, HSPA9,
COMMD1, SNCB, HRH3, COPS4, ALG13, ZNF501, ZNF763, L1CAM, LTF, ZNF436, PPIF, TMEM108, MMACHC, RAB3A, KCNH2, COQ3, GHRL, CNTN2, CACNG2, RNF170, LBR, FGF20, SLC33A1, IL2, CRH,
ZBTB11, RABIF, CYP46A1, ZNF569, FKRP, EHMT1, TRAPPC9, ABCA7, MBNL1, SLC25A15, KLF4, TSC2, SLC6A9, PHYH, SLC6A13, MBD5, PCCA, GCG, ABCC11, IREB2, ATP23, MCCC1, CSF1R, AK1, MRPS25,
ACADS, AIFM1, PSAP, ELOVL5, COPS9, MEF2C, GLUD1, APOB, KCNJ11, ZUP1, DDHD2, CTSA, TRMU, CREBBP, GLUD2, BCKDK, NOTCH3, SDHD, ATP5F1E, VAMP4, FOXC1, GRIA4, KLC3, UBTF, EPO,
NDUFC1, C3, KYAT1, ZNF599, HAMP, DGKQ, ARRB1, LEP, KCNJ2, PPARA, AKR1B1, SETD1A, ASAH1, RRM1, OXA1L, ATL3, NRXN3, STARD7, ADORA1, HIF1A, AFF2, TPM3, ITPR3, GPR37, DSC2,
TRH, KCNA4, TNFRSF21, ADRB2, ETFBKMT, COX5A, LRP8, DBT, PFN1, APLP1, ATP1A1, TUBG1, CCS, UQCRQ, RAB10, ALDH3A2, CTC1, POU5F1, MATR3, GPR6, UQCC2, PGAP1, SORT1, HLA-DQB1, GABBR1,
AADAT, STK32B, LPIN1, GPX4, ACY1, CA8, HADHA, A2M, SEPSECS, CLTC, ELAVL4, SRD5A3, UBQLN4, DLGAP3, OR2Y1, MRTFA, H1-2, KCTD1, HLA-DRB1, NAGLU, ETFB, F3, CACNA2D2, TBX1, ISCA2,
TLR4, FASTKD2, SNCG, ANO1, LRP4, EGR1, CAMTA1, UFM1, XBP1, GM2A, KCTD8, IL4, CARS2, PHGDH, PRKG1, EIF2B3, NLRP3, SUMF1, HOMER3, ADD2, VLDLR, ANO9, GJB1, ANO4, RASA1,
HTR3A, NOG, ANO7, COX19, RIMS1, LEMD3, GABARAPL1, KCNQ5, BCL2L1, THY1, HIP1R, CHMP1A, ST3GAL5, BCKDHA, GBX2, SLC25A37, GNG7, BTK, GRIN3B, NOVA1, UBR4, THAP4, CNTN4, GLRX5, XPA,
SLC25A3, GPR55, FGF17, FGF7, UBE2S, PIK3C3, GABRD, ACER3, SLITRK1, FGF4, SLC5A7, MSH3, HNMT, GAS2, DNAJC3, COL1A2, OPHN1, WFS1, DIP2B, PLAT, NGLY1, TUFM, DNMT1, IL17A, UGT1A4,
PIGL, ZNF91, TRAPPC6A, HAGH, NANOG, FLNA, TBCD, ZNF30, MYT1L, ZFYVE1, MAP1A, FGF5, AIMP2, GJB2, ST13, CYB5R3, TCF20, WDR73, TFR2, SLC16A10, FN1, MLNR, GZMM, SCN7A, STBD1,
TBR1, HDC, PLCB1, EDN1, AP3D1, ELAVL3, RAB11A, FOXP1, RING1, ERCC6, NDUFA5, ATG12, RB1CC1, AR, ATP2B1, UBC, INPP5F, CYB5B, TRAPPC12, FYN, MGLL, ALDH18A1, SLC39A6, FXR1, LINGO2,
SLC9D1, CHAMP1, MAT1A, SLC39A10, DENND5B, KMT2D, GLDC, MORC2, COA5, NR3C1, ARV1, PIEZO2, DPAGT1, PLEK2, MSTO1, NDUFB3, GOLPH3, BCAN, TRAPPC2L, PIK3R5, PET117, NAXD, CAMTA2, SGCB, ATP6AP2,
CPLX2, LRP1, KMT2C, CSN3
